GO term: guanylate cyclase complex, soluble
Species: Xenopus tropicalis
Database: Gene Ontology annotations
Description: Complex that possesses guanylate cyclase activity and is not bound to a membrane.
Identifier: GO:0008074
Parent terms: is a catalytic complex; part of cytosol
Aspect: cellular component
Evidence codes: IBA biological aspect of ancestor; IEA electronic annotation

Genes annotated directly (4):
- gucy1b1 (guanylate cyclase 1 soluble subunit beta 1): part of, IEA; IBA
- gucy1a1 (guanylate cyclase 1 soluble subunit alpha 1): part of, IBA
- gucy1a2 (guanylate cyclase 1, soluble, alpha 2): part of, IBA
- gucy1b2 (guanylate cyclase 1, soluble, beta 2): part of, IBA
